GO0090026 positive regulation of monocyte chemotaxis
Homo sapiens, miEAA, miRWalk GO mature

microRNAs (21):
hsa-miR-124-3p, hsa-miR-125a-5p, hsa-miR-126-3p, hsa-miR-126-5p, hsa-miR-138-5p, hsa-miR-143-3p, hsa-miR-145-5p, hsa-miR-16-5p, hsa-miR-193b-3p, hsa-miR-204-5p, hsa-miR-21-5p, hsa-miR-23a-3p, hsa-miR-26b-5p, hsa-miR-301a-3p, hsa-miR-30c-5p, hsa-miR-31-5p, hsa-miR-335-5p, hsa-miR-375-3p, hsa-miR-744-3p, hsa-miR-98-5p, hsa-miR-99a-5p
